PD231781
Homo sapiens, Probes & Drugs

Targets (6):
- KMT2A (lysine methyltransferase 2A): biochemical pActivity 4.9
- RORC (RAR related orphan receptor C): biochemical pActivity 4.9
- LMNA (lamin A/C): biochemical pActivity 7.05
- ALDH1A1 (aldehyde dehydrogenase 1 family member A1): biochemical pActivity 4.8
- MEN1 (menin 1): biochemical pActivity 4.9
- FTL (ferritin light chain): biochemical pActivity 4.6
